iModulon: Copper
Organism: Escherichia coli K-12
Source: iModulonDB, PRECISE 278
Method: independent component analysis of RNA-seq profiles; genes with weights of opposite sign move in opposite directions
Regulator: CusR or HprR or CueR
Function: Copper homeostasis
Category: Metal Homeostasis

Genes (8):
- cusC (copper/silver export system outer membrane channel): weight +0.481
- cusF (copper/silver export system periplasmic binding protein): weight +0.450
- cusB (copper/silver export system membrane fusion protein): weight +0.425
- cusA (copper/silver export system RND permease): weight +0.337
- cusR (DNA-binding transcriptional activator CusR): weight +0.158
- cusS (sensor histidine kinase CusS): weight +0.147
- copA (Cu(+) exporting P-type ATPase;soluble Cu(+) chaperone): weight +0.097
- cueO (multicopper oxidase CueO): weight +0.072
